Organism: Homo sapiens
Source: Harmonizome dataset DisGeNET Gene-Disease Associations
Set type: disease
Association: gene-disease associations curated from genetic association studies
Measurement: genetic association by data aggregation from genome-wide association and other genetic association studies

Genes (21):
- BCL2 (BCL2 apoptosis regulator)
- BMP2 (bone morphogenetic protein 2)
- CASP8 (caspase 8)
- CD34 (CD34 molecule)
- CTNNB1 (catenin beta 1)
- CYP19A1 (cytochrome P450 family 19 subfamily A member 1)
- CYP2B6 (cytochrome P450 family 2 subfamily B member 6)
- EGFR (epidermal growth factor receptor)
- ERBB2 (erb-b2 receptor tyrosine kinase 2)
- FAS (Fas cell surface death receptor)
- FHL2 (four and a half LIM domains 2)
- FOXL2 (forkhead box L2)
- FST (follistatin)
- GATA4 (GATA binding protein 4)
- GNAI2 (G protein subunit alpha i2)
- INTS13 (integrator complex subunit 13)
- KRAS (KRas proto-oncogene, GTPase)
- MTOR (mechanistic target of rapamycin kinase)
- PCNA (proliferating cell nuclear antigen)
- TP53 (tumor protein p53)
- VCP (valosin containing protein)

Gene list: Ovarian Granulosa Cell Tumor
Link: https://www.disgenet.org/browser/0/1/0/C1370419
